17510386-Table3
Homo sapiens, Enrichr library GeneSigDB

Study: PMID:17510386
Set type: gene signatures transcribed from tables of published papers
Resource: https://pubmed.ncbi.nlm.nih.gov/22110038/

Genes (112):
JPX PDIK1L GABPB2 ZBTB18 ZMAT1 NR1D2 TYMS LIG1 NEMP1 PLGLB1 HELLS PNISR FUBP1 RBBP4 E2F7 CTTN PRDM15 KLK10 PTHLH BTNL9 CAMTA1 BARD1 RP11-395B7.7 RTKN2 NEURL1B
PIK3R3 KRTDAP NOTCH1 CCND1 SANBR CDK3 STAG3 WDR76 TIA1 CDKN2A TM7SF3 MEIS1 PER3 MAP7D2 C5orf34 GLS2 ATAD2 DHFR RP11-974F13.6 HENMT1 CAV1 USP1 MIR1182 SLFN13 GEN1
AC018470.4 MCM3 ABCA17P RMI2 SYNGR3 CDCA7 TAF7L FANCL KLHL35 DEFB4A NASP KNTC1 CPAP AMYP1 ZSCAN16 MYB SYCP2 MIRLET7I MCM8 C18orf54 MEI1 SMARCA2 AHSA2P EP300 INTS7
AC008268.3 ZNF789 GUSBP1 SLF1 SYK TASOR MPHOSPH9 TARDBP CENPF CENPK TCAM1P KIF15 CSTF3 ABCA5 LY75 RP11-345P4.4 ZFR2 AC159540.1 PSIP1 HNRNPU KLK8 UHRF1 NAP1L2 SLF2 CCHCR1
ZNF367 CDKN2C AC008013.3 DTL IL17RB CDC7 EZH2 SCAI CFAP44 DONSON CASP8AP2 AC146949.3
